Organism: Homo sapiens
Source: Gene Ontology annotations
Aspect: biological process
Evidence codes: IBA biological aspect of ancestor; IDA direct assay; IEA electronic annotation; IMP mutant phenotype; ISS sequence or structural similarity

Genes annotated directly (15):
- ABCA3 (ATP binding cassette subfamily A member 3): involved in, IMP PMID:26903515
- ABCA8 (ATP binding cassette subfamily A member 8): involved in, IMP PMID:12379217
- ABCC1 (ATP binding cassette subfamily C member 1 (ABCC1 blood group)): involved in, ISS (occurs in astrocyte; has input calcein); IBA; IEA
- ABCC11 (ATP binding cassette subfamily C member 11): involved in, IDA PMID:15537867
- ABCC3 (ATP binding cassette subfamily C member 3): involved in, IDA (has input 17beta-estradiol 3-O-(beta-D-glucuronide)(1-)) PMID:18698235; IDA (has input methotrexate; has input leukotriene C4) PMID:19334674
- ABCC5 (ATP binding cassette subfamily C member 5): involved in, IDA (occurs in basal plasma membrane; occurs in epithelial cell; has input S-(2,4-dinitrophenyl)glutathione; occurs in basal plasma membrane; occurs in epithelial cell) PMID:10840050; IMP PMID:12695538
- GJA1 (gap junction protein alpha 1): involved in, ISS (occurs in astrocyte; has input calcein); IEA
- NR1I2 (nuclear receptor subfamily 1 group I member 2): involved in, IDA PMID:12578355
- SLC15A2 (solute carrier family 15 member 2): involved in, ISS (has target start location cerebrospinal fluid; has target end location blood; has input dipeptide); ISS (has target start location choroid plexus; has target end location cerebrospinal fluid; has input dipeptide; has target start location cerebral cortex; has target end location cerebrospinal fluid)
- SLC22A2 (solute carrier family 22 member 2): involved in, IDA (has target start location external side of plasma membrane; has target end location cytoplasmic side of plasma membrane; has input memantine; has target start location external side of plasma membrane; has target end location cytoplasmic side of plasma membrane) PMID:9687576; ISS (occurs in epithelial cell of proximal tubule; has input ochratoxin A) PMID:30120945
- SLC22A3 (solute carrier family 22 member 3): involved in, IDA (has target start location external side of plasma membrane; has target end location cytoplasmic side of plasma membrane; has input N-methyl-4-phenylpyridinium; has target start location external side of plasma membrane; has target end location cytoplasmic side of plasma membrane) PMID:20858707
- SLC31A1 (solute carrier family 31 member 1): involved in, IDA (has input cisplatin) PMID:20451502; ISS; IEA
- SLC47A1 (solute carrier family 47 member 1): involved in, IMP (has target start location external side of plasma membrane; has target end location cytoplasmic side of plasma membrane; has input metformin) PMID:23864433
- SLC67A1 (solute carrier family 67 member 1): involved in, IDA PMID:9744804
- SLC7A5 (solute carrier family 7 member 5): involved in, IMP (has target start location external side of plasma membrane; has target end location cytoplasmic side of plasma membrane; has input gabapentin; occurs in brain microvascular endothelial cell) PMID:23567998; IMP (has target start location external side of plasma membrane; has target end location cytoplasmic side of plasma membrane; has input pregabalin; occurs in brain microvascular endothelial cell) PMID:30374619

Genes annotated directly: involved in, IEA (7):
ABCB5, ABCC10, SLC22A1, SLC22A6, SLC22A8, SLC2A1, SLC43A3

Further genes annotated to more specific terms (23):
- ABCB1 (ATP binding cassette subfamily B member 1)
- ABCB11 (ATP binding cassette subfamily B member 11)
- ABCC2 (ATP binding cassette subfamily C member 2)
- ABCC4 (ATP binding cassette subfamily C member 4 (PEL blood group))
- ABCG1 (ATP binding cassette subfamily G member 1)
- ABCG2 (ATP binding cassette subfamily G member 2 (JR blood group))
- ATP7B (ATPase copper transporting beta)
- ATP8B1 (ATPase phospholipid transporting 8B1)
- ATRAID (all-trans retinoic acid induced differentiation factor)
- CDC50A (cell division cycle 50 P4-ATPase accessory subunit A)
- CLDN1 (claudin 1)
- OSCP1 (organic solute carrier partner 1)
- PDZK1 (PDZ domain containing 1)
- RALBP1 (ralA binding protein 1)
- SLC17A3 (solute carrier family 17 member 3)
- SLC19A1 (solute carrier family 19 member 1)
- SLC28A2 (solute carrier family 28 member 2)
- SLC28A3 (solute carrier family 28 member 3)
- SLC29A1 (solute carrier family 29 member 1 (Augustine blood group))
- SLC29A2 (solute carrier family 29 member 2)
- SLC37A3 (solute carrier family 37 member 3)
- SLC47A2 (solute carrier family 47 member 2)
- SYT1 (synaptotagmin 1)

GO term: xenobiotic transport
The directed movement of a xenobiotic into, out of or within a cell, or between cells, by means of some agent such as a transporter or pore. A xenobiotic is a compound foreign to the organism exposed to it. It may be synthesized by another organism (like ampicilin) or it can be a synthetic chemical.
Identifier: GO:0042908
Parent terms: is a transport
Child terms with annotated genes: xenobiotic transmembrane transport (18); xenobiotic export from cell (16); xenobiotic transport across blood-nerve barrier (1); xenobiotic transport across blood-brain barrier (4)
